Relations of Homo sapiens AK3 in curated interaction databases, through Pathway Commons

AK3 interacts with AARS2 (BioGRID) [PMID 34079125]; ACAA1 (BioGRID) [PMID 31536960]; ACAA2 (BioGRID) [PMID 31536960]; ACAT1 (BioGRID) [PMID 31536960]; ACO2 (BioGRID) [PMID 22939629]; AK1 (BioGRID) [PMID 31536960]; AK2 (BioGRID) [PMID 31536960]; AK4 (BioGRID) [PMID 31536960]; APOE (IntAct) [PMID 32814053]; APPBP2 (IntAct/BioGRID) [PMID 25416956, 32296183]; BDNF (IntAct) [PMID 32814053]; CFL1 (BioGRID) [PMID 31536960]; CFTR (IntAct) [PMID 36012204]; CLPP (IntAct/BioGRID) [PMID 26058080, 31056398, 32628020]; COA4 (BioGRID) [PMID 31536960]; COX17 (BioGRID) [PMID 31536960]; CS (BioGRID) [PMID 32877691, 34079125]; CTSB (BioGRID) [PMID 31536960]; CYB5R3 (BioGRID) [PMID 31536960]; DAPK3 (IntAct/BioGRID) [PMID 21988832]; DISC1 (IntAct/BioGRID) [PMID 29961565]; ELAVL1 (BioGRID) [PMID 19322201]; EZH2 (BioGRID) [PMID 36517590]; FAHD1 (BioGRID) [PMID 31536960]; FBLN1 (IntAct/BioGRID) [PMID 32296183].
AK3 interacts with FHIP2B (IntAct) [PMID 34882091]; FXN (BioGRID) [PMID 31536960]; GABARAPL2 (BioGRID) [PMID 31536960]; GAPDH (IntAct) [PMID 32814053]; GATD3 (BioGRID) [PMID 32877691]; GIMAP8 (BioGRID) [PMID 31536960]; GRN (IntAct) [PMID 32814053]; HNRNPUL2 (BioGRID) [PMID 26344197]; HSPD1 (IntAct/BioGRID) [PMID 29568061]; HTT (IntAct) [PMID 32814053]; IBA57 (BioGRID) [PMID 26186194]; ISOC2 (BioGRID) [PMID 31536960]; JPH3 (IntAct) [PMID 32814053]; KRTAP10-8 (IntAct/BioGRID) [PMID 32296183]; LGALS3 (BioGRID) [PMID 31536960]; LYPLA1 (BioGRID) [PMID 31536960]; MDH2 (BioGRID) [PMID 31536960, 32877691]; MGST3 (IntAct) [PMID 29568061]; MRM1 (BioGRID) [PMID 29568061]; MSRB2 (BioGRID) [PMID 31536960]; MSRB3 (BioGRID) [PMID 31536960]; NUDT19 (BioGRID) [PMID 31536960]; PARK7 (BioGRID) [PMID 31536960]; PDHA1 (BioGRID) [PMID 34079125]; PDK1 (IntAct/BioGRID) [PMID 29568061].
AK3 interacts with PKM (BioGRID) [PMID 31536960]; PPIA (BioGRID) [PMID 31536960]; PRDX5 (BioGRID) [PMID 31536960]; PTRHD1 (BioGRID) [PMID 31536960]; RAB7A (BioGRID) [PMID 31536960]; RANBP2 (BioGRID) [PMID 31536960]; RECQL4 (BioGRID) [PMID 29229926]; RPS14 (BioGRID) [PMID 26344197]; RPS4Y1 (BioGRID) [PMID 33961781]; SOD2 (BioGRID) [PMID 31536960]; SUMF2 (BioGRID) [PMID 31536960]; TAF1 (BIND) [PMID 12808131]; TBRG4 (BioGRID) [PMID 32877691]; TENT5C (BioGRID) [PMID 32963011]; TRIAP1 (BioGRID) [PMID 31536960]; TRIM54 (IntAct/BioGRID) [PMID 31391242]; TRIM67 (BioGRID) [PMID 36215168]; TRMT61B (IntAct/BioGRID) [PMID 29568061]; TSFM (BioGRID) [PMID 32877691]; TXN (BioGRID) [PMID 31536960]; TXN2 (BioGRID) [PMID 31536960]; TXNDC12 (BioGRID) [PMID 31536960]; WFS1 (IntAct) [PMID 32814053]; ZDHHC17 (IntAct/BioGRID) [PMID 24705354]; ZRANB1 (BioGRID) [PMID 35944360].